# SP1 (Sp1 transcription factor) (part 9 of 9)

Organism: Homo sapiens
Source: UniBind robust binding sites
Method: ChIP-seq peaks with a well-placed motif match, within 1000 bases of a transcription start site; from most of the collection's experiments

Genes with a site, most supported first, continued:
AC008738.2, ENSG00000267767, ENSG00000269037, LINC00904, ZNF30, LOC124904701, SBSN, UPK1A, ZBTB32, TEX14BP, PRODH2, NPHS1, TYROBP, ENSG00000280023, CYKILR, LINC00665, AC092296.4, ZNF850, ZNF850-DT, ZNF829, ZNF568, ZNF585B, ZNF570, ZNF569, ZNF793,
ZNF793-AS1, ZNF571-AS1, ZNF781, WDR87BP, ENSG00000267748, AC022144.1, LGALS7, LGALS7B, LGALS4, IFNL4P1, ENSG00000187534, ZNF546, CCNP, AC118344.1, HIPK4, ENSG00000268797, CYP2T3P, AC011510.1, AC011462.4, ENSG00000269800, AC243960.3, ENSG00000289298, MIR6797, CD79A, MIR8077,
AC011497.1, CEACAM1, CEACAM8, ENSG00000231561, L34079.2, ENSG00000268361, AC006213.2, ENSG00000267191, ZNF221, ZNF155, ZNF222, ENSG00000267022, ENSG00000267144, ZNF284, ZNF225-AS1, ZNF225, AC245748.3, MIR4531, CEACAM16, ENSG00000288773, ENSG00000236807, LOC124900431, APOC2, AC011481.1, MIR769,
LOC105372424, LOC93429, AC011484.1, PNMA8B, ENSG00000278797, AC073548.2, ENSG00000278999, SNORD23, CARD8, CARD8-AS1, AC008403.3, SPACA4, LOC105372432, AC026803.1, CGB2, ENSG00000267685, SLC6A16, SNORD33, SNORD35A, SNORD32A, SNORD34, MIR6799, LOC124904802, AC008655.1, SPIB,
AC020909.3, ENSG00000268518, AC008743.1, SMIM47, KLK2, KLK5, AC011473.3, KLK12, LINC01872, ENSG00000268595, LIM2, ENSG00000255441, SIGLEC8, SIGLEC6, AC018755.1, ZNF649, ZNF614, ZNF880, ZNF528, ZNF528-AS1, ZNF534, ENSG00000255875, ZNF415, OSTCP3, ENSG00000269842,
HMGN1P32, ENSG00000232220, LILRB2, ENSG00000275210, ENSG00000237955, GP6, PTPRH, MIR6803, ENSG00000268729, TMEM190, MIR6805, ENSG00000279063, AC008735.4, AC008735.1, AC010525.1, ZNF583, SMIM17, ZNF835, USP29, AURKC, TPRG1LP1, ZNF154, ENSG00000268750, ZNF587B, ENSG00000269304,
ZNF418, ENSG00000268660, ZNF135, RPS15AP36, ENSG00000279611, A1BG, ENSG00000268049, AC012313.9, ENSG00000286104, ENSG00000233684, AC105393.2, ENSG00000232057, LOC105373390, ENSG00000225234, ENSG00000289136, LOC112268411, ENSG00000225642, ENSG00000244310, AC010969.1, AC104794.4, LINC01954, AC099344.2, ENSG00000239899, LOC100506405, AC009486.1,
ENSG00000224604, AC098828.2, AC023137.1, AC012065.1, APOB, AC012506.2, ENSG00000235497, FAM228A, LOC105374328, ENSG00000286829, LINC01381, GTF3C2-AS1, FOSL2-AS1, ENSG00000227938, LINC01946, RASGRP3, HEATR5B, GPATCH11, ENSG00000285925, LINC03063, RNU6-951P, ARHGEF33, LOC375196, CDKL4, TMEM178A,
ENSG00000227028, LINC01913, RNU4-63P, LINC01819, AC010883.1, DYNC2LI1, SLC3A1, ENSG00000278957, ENSG00000277809, SIX3, SIX3-AS1, ENSG00000225156, AC009236.1, LINC02583, LOC124906002, ENSG00000284608, ENSG00000239332, RPL18AP6, ENSG00000232668, CHAC2, AC092839.2, ENSG00000290071, ENSG00000227799, RNU6-634P, AC093159.1,
ENSG00000228305, MIR4434, LINC02579, ENSG00000226756, MEIS1, ENSG00000225392, TIA1, AC022201.1, ATP6V1B1-AS1, ENSG00000289327, NOTO, ENSG00000234521, DQX1, LOC102724497, TACR1, ENSG00000229385, LINC01815, DNAH6, SFTPB, ENSG00000203363, CHMP3-AS1, THNSL2, KMT5AP2, AQP7B, ENSG00000261522,
GXYLT1P7, ANKRD20A8P, ENSG00000233105, AC012307.1, MIR3127, FAM178B, ENSG00000235734, AC092675.1, UNC50, COA5, AFF3, AC092667.1, NMS, ENSG00000289077, IL36R, LINC01159, ENSG00000230353, AC005040.2, ACOXL-AS1, DBF4P2, AC017002.6, RGPD8, ENSG00000231747, IL1RN, FOXD4L1,
ENSG00000225398, PGM5P4-AS1, DDX11L2, LINC02936, SCTR, INHBB, LINC01101, ENSG00000272789, ENSG00000227653, RAB6C, RAB6C-AS1, ENSG00000231147, KLF2P4, ENSG00000227817, MED15P3, ENSG00000204434, TOMM40P4, RNA5-8SP5, MIR663B, ENSG00000290902, AC097532.2, AC097532.3, YBX1P7, ENSG00000287463, THSD7B,
HNMT, NXPH2, MIR7157, LRP1B, QTMAN-AS1, ENSG00000275372, ENSG00000231079, AC061961.1, PKP4-AS1, AC092153.1, LINC02478, ENSG00000225813, PSMD14, PSMD14-DT, AC009487.1, AC009487.3, IFIH1, KCNH7, ENSG00000237844, SLC38A11, CTAGE14P, NOSTRIN, DHRS9, FASTKD1, ENSG00000231550,
AC007405.4, AC010092.1, ENSG00000288958, ENSG00000232788, MAP3K20-AS1, LINC01305, AC010894.3, ENSG00000279884, EVX2, HOXD13, HOXD4, AC074286.1, AC019080.5, ENSG00000213962, CWC22, AC009478.1, SCHLAP1, FRZB, LOC124900540, DUSP19, ZSWIM2, MIR1245A, MIR1245B, ASNSD1, ASDURF,
ENSG00000286165, OSGEPL1, OSGEPL1-AS1, AC006460.1, CAVIN2, ENSG00000233766, SEPHS1P6, ENSG00000244301, IMPDH1P10, CASP10, MPP4, LOC100419679, ENSG00000225216, AC007383.3, PLEKHM3, ENSG00000237194, PCED1CP, ENSG00000289002, ABCA12, LINC00607, AC012513.1, MIR6809, PRKAG3, MIR375, CFAP65-AS1,
CFAP65, AC114803.1, SPEGNB, ASIC4, LOC124908064, ENSG00000226666, MOGAT1, MIR4439, TM4SF20, SCYGR1, SCYGR9, SCYGR7, ENSG00000183514, LOC124907995, RNU1-93P, ENSG00000277986, MIR1244-1, ENSG00000230122, PRSS56, CHRND, SNORC, LOC101928881, AC013726.1, AC114812.2, DNAJB3,
ENSG00000178836, MSL3P1, AGAP1-IT1, AC112721.2, PRLH, AC012076.1, RBM44, ENSG00000202099, ENSG00000286307, OTOS, CROCC2, AC093585.1, RTP5, SDCBP2-AS1, TMEM239, OXT, UBOX5, FASTKD5, ADAM33, SIGLEC1, LINC01433, PRND, ENSG00000252096, PROKR2, LINC00658,
LOC124904863, ENSG00000225640, RN7SL498P, SYNCRIPP1, LAMP5, LOC128706665, AL158042.1, LOC102606466, AL133331.1, SPTLC3, FLRT3, ENSG00000273998, ENSG00000218902, SLC24A3, ENSG00000287430, ENSG00000243810, NKX2-4, LOC105372558, ENSG00000289590, LINC01726, PAX1, SSTR4, CD93, AL121894.2, CST2,
CST5, SYNDIG1, LOC284798, ENSG00000279322, ENSG00000227195, MIR663A, LOC110467521, DUX4L33, DUX4L34, ENSG00000283123, ENSG00000282968, LOC110467522, LOC110467523, MIR3193, COX4I2, FOXS1, XKR7, CCM2L, HCK, TSPY26P, AL121583.1, RPL31P2, RPS2P1, AL031668.2, ENSG00000181741,
AL109923.1, UQCC1, ENSG00000242507, LOC124904972, ENSG00000231470, ENSG00000232406, RN7SL156P, NNAT, ENSG00000235408, SNORA71D, SNHG17, NEFHP2, HNF4A-AS1, MIR3646, ENSG00000283142, LOC101929863, SLPI, RPS2P7, RNU6ATAC38P, ZNF334, ENSG00000289895, ENSG00000229853, LINC01523, KRT18P4, ATP9A,
ENSG00000233347, ENSG00000287886, AC006076.1, MIR4756, BCAS1, CBLN4, MC3R, ENSG00000289199, SPO11, ENSG00000218018, AL109955.2, PCK1, ANKRD60, ENSG00000276722, ENSG00000276859, AL160410.1, LOC105372703, MIR3195, AL354836.1, ENSG00000275437, GATA5, MIR133A2, ENSG00000237687, ENSG00000223669, OGFR-AS1,
LINC01056, AL096828.6, AL096828.2, AL096828.5, ENSG00000222439, LOC100130587, ENSG00000226390, ENSG00000273047, ENSG00000229299, C20orf204, AL355803.1, ENSG00000279579, ENSG00000233442, ANKRD20A18P, ENSG00000288555, AJ009632.2, ENSG00000234159, AP001172.2, ENSG00000226580, BTG3-AS1, NCAM2, LINC01689, LINC01692, MIR155HG, AP001442.1,
AP001596.1, ADAMTS5, ENSG00000215326, MAP3K7CL, AF124730.1, GRIK1, LOC124905013, ENSG00000234703, ENSG00000214867, CLDN14-AS1, ENSG00000289221, CLDN14, AP000696.2, RIPPLY3, DSCR9, DSCR4, DSCR8, ENSG00000235888, ENSG00000288266, DSCAM, MX2, AP001619.1, TFF1, UBASH3A, LINC01668,
ENSG00000237864, MIR6070, AP001062.3, LOC124905069, LOC124905068, ENSG00000182912, KRTAP10-2, KRTAP10-3, KRTAP10-4, KRTAP10-5, KRTAP10-6, KRTAP10-8, KRTAP10-9, KRTAP12-5P, AP001505.1, LINC00165, PICSAR, LINC00334, BX322559.1, AJ011931.1, AJ011931.2, LOC101928796, AP001476.1, AP001476.3, S100B,
CU104787.1, ENSG00000283023, ARHGAP42P3, ADA2, ENSG00000229492, MIR648, AC000082.1, ENSG00000230485, MIR185, MIR3618, MIR1306, MIR6816, MIR1286, AC007731.5, ENSG00000215493, AC002472.1, ENSG00000284665, TOP3B, IGLVV-66, ENSG00000253242, IGLVVII-41-1, IGLV1-40, IGLV1-36, ZNF280A, IGLV2-23,
IGLV3-22, IGLV2-11, ENSG00000211674, ENSG00000223679, ENSG00000290449, ENSG00000248409, VPREB3, C22orf15, AP000355.1, ENSG00000182351, ENSG00000271181, ENSG00000231369, ENSG00000224256, CABP7, CABP7-DT, LOC105372988, RNU6-564P, AC004832.4, AC004832.5, ENSG00000223831, PIK3IP1, ENSG00000228839, RNU6-338P, RFPL3, ENSG00000289873,
LINC01399, HMOX1, ENSG00000288778, NCF4, CSF2RB, CSF2RBP1, CYTH4, AL022315.1, AL031587.2, ENSG00000286144, AL021707.8, AL021707.6, AL021707.7, APOBEC3B-AS1, CACNA1I, CHADL, CSDC2, MIR33A, SMIM45, ENSG00000213790, AC254562.3, AC254562.2, ENSG00000289517, ENSG00000223843, SHISAL1,
LINC00229, MIR1249, AL008718.2, ENSG00000231711, MIR3619, PKDREJ, LOC124905142, LOC124905143, AL031593.1, Z97192.3, ENSG00000288834, Z97192.4, MLC1, CIMAP1B, CHKB-CPT1B, AC018814.1, EGOT, LOC105376944, GRM7, CAV3, SRGAP3, SRGAP3-AS4, LHFPL4, ENSG00000235338, CIDEC,
EMC3, ENSG00000291224, LINC00606, RPL32, SNORA7A, FGD5P1, ENSG00000268279, ENSG00000228242, ENSG00000290044, LINC01267, LINC02011, AC090948.3, LINC00690, ENSG00000233133, ENSG00000287069, ENSG00000236380, SALL4P5, OXSM, ENSG00000225386, ENSG00000235493, LINC01985, KLHL25P1, OSBPL10-AS1, KRT18P15, POLE4P1,
TRIM71, ARPP21-AS1, CTDSPL, ITGA9-AS1, ENSG00000290076, DLEC1, DLEC1P1, AC092058.1, ZNF620, AC099541.1, KLHL40, CCDC13-AS2, ZNF662, ENSG00000271192, MIR138-1, ZNF660, SOCS5P3, ZNF501, ENSG00000226933, RTP3, CRIPTO, MIR1226, MIR711, TMEM89, MIR425,
AMT, RN7SL217P, ENSG00000207922, U73169.1, MIR6872, ENSG00000273356, RNU6ATAC29P, IQCF6, ENSG00000280003, TLR9, ENSG00000173366, MIR135A1, STAB1, ITIH4, MIR8064, AC097015.1, WNT5A-AS1, ENSG00000174840, AC092418.2, SLMAP, ENSG00000283511, FEZF2, RN7SL418P, ENSG00000270562, PROK2,
LOC105377156, PDZRN3-AS1, LSP1P2, ENSG00000242953, ENSG00000241532, DUX4L26, RPL23AP49, ENSG00000176243, ENSG00000244153, LINC00973, COL8A1, FILIP1L, ABI3BP, ENSG00000241754, AC079382.2, MORC1, DPPA2, ENSG00000240766, ABHD10, ENSG00000244144, SLC9C1, CCDC80, LINC02042, RPS10P4, ENSG00000241889,
TEX55, AC126182.3, HGD, PARP15, ENSG00000288806, ROPN1, LOC105374312, ENSG00000284660, CFAP100, CFAP100-DT, UROC1, ENSG00000280053, KBTBD12, LINC01565, ENSG00000242992, ENSG00000289351, RPL32P3, TF, AC096992.3, CLDN18, PRR23B, ENSG00000249540, AC117383.1, KRT18P35, GRK7,
AC018450.2, ENSG00000244171, ENSG00000279320, ENSG00000243620, ENSG00000241627, ENSG00000240216, TM4SF1, TM4SF1-AS1, AC108751.4, ENSG00000282502, ENSG00000239408, TM4SF4, TMEM183BP, ENSG00000240477, ENSG00000289086, ENSG00000242097, AADACP1, ENSG00000240048, ENSG00000239443, AC104472.1, LINC02029, LINC00880, AC104411.1, KRT18P34, SCHIP1,
AC112770.1, AC131211.1, SLITRK3, LINC01322, ZBBX, MECOM, SLC7A14, LOC102724479, ENSG00000287899, TNFSF10, NCEH1, AC108667.2, SPATA16, LINC02015, AC007953.1, LOC124900560, NDUFB5, MRPL47, ENSG00000288698, ENSG00000241946, TTC14, TTC14-DT, AC125613.1, ENSG00000278026, AC084211.1,
KLHL6-AS1, ENSG00000233885, HTR3E-AS1, ECE2, LIPH, NMRAL2P, ENSG00000197099, KNG1, RNU6-1105P, GPS2P2, SNORD2, LINC02043, BCL6-AS1, AC092941.2, ENSG00000229155, LINC02028, AC080129.1, ENSG00000232874, GP5, MIR3137, LOC107984010, ENSG00000224614, ENSG00000290762, ENSG00000289219, SLC51A,
TM4SF19, ENSG00000273331, NRROS, ENSG00000288990, PIGZ, AC024560.1, AC024560.5, RNU6-858P, ZNF876P, ZNF732, PDE6B, ENSG00000272927, AC139887.4, AC139887.3, SLC26A1, AC019103.1, ENSG00000215367, CTBP1-AS, AC078852.2, MIR943, MSANTD1, ENSG00000286900, ENSG00000250986, CYTL1, ENSG00000288588,
ENSG00000284847, S100P, ENSG00000279859, MRFAP1L1, AC097381.2, RNA5SP152, SLC2A9-AS1, MIR572, ENSG00000250896, AC007370.1, LINC01097, KLF17P2, AC006296.3, BST1, FGFBP1, FAM184B, ENSG00000286046, KCNIP4, ENSG00000250039, ENSG00000251516, ATP5MGP3, SOD3, LOC124900916, ISYNA1P1, SLC34A2,
PCDH7, ENSG00000286212, ENSG00000248215, NWD2, RPL21P45, TLR6, ENSG00000224097, AC108471.3, RNU7-11P, ENSG00000180610, LINC02265, RNA5SP160, ENSG00000285454, GABRA4, CWH43, ENSG00000248375, AC021220.2, EXOC1-AS1, ARL9, ENSG00000248590, LINC02380, EXOC5P1, LINC02232, FTLP10, ENSG00000249985,
NPFFR2, CXCL8, EREG, ENSG00000229717, ART3, ENSG00000233860, LOC339966, LOC101928893, BMP3, PRKG2-AS1, PRKG2, AC124016.2, ENSG00000250202, ENSG00000284968, NUDT9, RPL31P24, ENSG00000248161, ENSG00000286147, ELOVL6, ENSG00000250103, ENSG00000251312, LOC105377366, ENSG00000288685, ALPK1, NT5C3AP1,
SYNPO2, ENSG00000250344, SMIM43, PP12613, EXOSC9, LINC01091, SLC25A31, LOC101927259, AC078850.2, LINC02377, AC093916.1, PES1P1, AC015631.1, PCDH18, ENSG00000280352, LOC124900188, AC112236.2, MGAT4D, ENSG00000280262, UCP1, LINC02432, ENSG00000249741, EDNRA, ENSG00000248521, FGG,
RBM46, RBM46-AS1, NPY2R, ENSG00000250538, ENSG00000250398, GUCY1A1, GLRB, ENSG00000287226, GASK1B-AS1, NPY1R, TKTL2, TMA16, TRIM61, ENSG00000288776, LINC02268, MIR4276, AC108169.1, AC074194.1, HELT, AC093824.2, AC107050.1, LOC105377603, FAUP3, LOC101930028, ENSG00000271307,
ENSG00000224807, ENSG00000250053, DUX4L8, AC021087.4, AC122719.3, AC122719.2, TERLR1, ENSG00000287486, LINC01511, MIR6075, AC091849.2, ENSG00000288549, ENSG00000250417, AC126768.3, AC091891.1, IRX1, RN7SKP73, UBE2QL1, LINC02199, LINC01513, LINC02212, ENSG00000287581, FTH1P10, AC026785.2, LINC02217,
LINC02223, RPL36AP21, ENSG00000214132, CDH18-AS1, GUSBP1, LINC02899, AC091885.2, ENSG00000245662, ENSG00000251273, ENSG00000251593, AC113370.1, AC025475.2, ENSG00000230571, ENSG00000248426, ENSG00000250703, MIR4279, ENSG00000249360, AC139792.1, CAPSL, CAPSL-DT, UGT3A2, EGFLAM-AS5, ENSG00000250629, LINC02104, INTS6P1,
KRT18P56, PRELID3BP5, ENSG00000286656, ENSG00000289206, AC025171.5, AC025171.4, AC122694.1, AC008808.2, AC008808.1, LINC02106, RPL17P21, ENSG00000249069, LOC124900976, ENSG00000249410, RNA5SP183, IL31RA, AC008914.1, SALL4P1, NDUFB4P2, PART1, ENSG00000273701, ENSG00000275634, GNL3LP1, LINC02057, RGS7BP,
ADAMTS6, PPWD1, CENPK, ENSG00000248846, GTF2H2C, BDP1, ENSG00000251108, ENSG00000249149, AC116337.4, ANKDD1B, ENSG00000250574, AC108482.2, AP3B1, DMGDH, BHMT2, CMYA5, AC010623.1, ENSG00000205464, RPL13AP14, ENSG00000250156, ENSG00000289008, AC093281.2, LUCAT1, LINC01554, ENSG00000250362,
MIR583, PCSK1, FAM174A, FAM174A-DT, LOC101930276, ENSG00000271849, ENSG00000253224, ENSG00000243304, LOC105379130, ARL14EPL, ENSG00000197744, MIR1244-2, FTMT, AC113398.2, RNU6-752P, AC011416.3, ADAMTS19, ENSG00000251680, ENSG00000248955, ENSG00000290020, ENSG00000234758, MEIKIN, MIR3936, AC010307.3, FSTL4,
AC005355.1, SEC24A, MTND5P11, ENSG00000274934, SPOCK1, ENSG00000287067, AC106791.2, GFRA3, PROB1, CD14, VTRNA1-3, PCDHA2, PCDHA6, AC005609.5, PCDHB2, PCDHB1-AS1, ENSG00000272154, AC244517.4, AC244517.11, SLC25A2, PCDHGA8, PCDHGC3, RN7SL68P, PCDHGC4, DIAPH1-AS1,
ENSG00000226040, GNPDA1, MIR5197, SH3RF2, GRXCR2, ENSG00000239602, HTR4, MIR145, RNU6-588P, PDGFRB, NDST1, ENSG00000250309, IRGM, ZNF300, SLC36A2, LOC105378231, SPARC, LOC100128833, HAVCR1, NIPAL4, ENSG00000285868, SOX30, C5orf52, ENSG00000253798, ENSG00000290601,
ENSG00000249738, IL12B, AC008703.1, TTC1, SLU7, ENSG00000118990, ENSG00000250114, LINC01947, AC091820.2, ENSG00000289702, C5orf58, LOC100128059, LINC01366, KCNIP1-AS1, ENSG00000253348, LINC01944, AC008429.3, ENSG00000253785, ENSG00000289493, ENSG00000253428, C5orf47, MSX2, RN7SKP148, THOC3, LINC01574,
ZNF346, RGS14, ENSG00000249129, FAM153CP, NAXEP1, ZNF454, GRM6, AC136628.1, LOC100289470, ENSG00000290043, SPATA31J1, AC034213.1, SCGB3A1, ENSG00000249287, ENSG00000231228, ENSG00000250900, TRIM52, ENSG00000248275, HUS1B, AL033381.2, ENSG00000218027, ENSG00000280916, LINC02525, LOC100507336, TGILR,
ENSG00000216307, ENSG00000237716, F13A1, ENSG00000218868, AL136361.1, ENSG00000287002, AL139807.1, AL445430.2, ENSG00000217585, LOC127903862, ENSG00000289863, CDKAL1, ENSG00000280443, ENSG00000260455, HDGFL1, NRSN1, DCDC2, KAAG1, RIPOR2, AL160400.1, SCGN, ENSG00000290217, ENSG00000242387, TRIM38, H1-1,
H3C1, H3C2, ENSG00000234816, H2BC3, ENSG00000216331, H2AC7, H2BC7, ENSG00000282988, H2AC9P, H1-3, H3C7, H2AC10P, H2BC10, ENSG00000290789, LOC101928743, BTN2A2, BTN3A1, ENSG00000290055, BTN1A1, ENSG00000270666, AL021918.3, ENSG00000216676, LINC01012, ENSG00000217862, H2BC15,
H2AC15, H2AC16, H4C13, H3C12, ENSG00000291008, ZKSCAN4, ZSCAN12, LINC01623, ENSG00000224157, KRT18P1, RN7SL471P, AL662791.1, ZNF311, OR2W1-AS1, ENSG00000270896, ENSG00000285799, MCCD1P1, HCG9, TRIM31, TRIM15, AL662873.1, ENSG00000229068, MUCL3, SFTA2, ENSG00000233529,
LINC01149, ENSG00000256851, LTA, ENSG00000289406, MIR6832, LY6G5C, SAPCD1, SNORD48, SNHG32, EHMT2-AS1, CFB, EGFL8, MIR6721, NOTCH4, HLA-DRA, ENSG00000234515, RPL32P1, HLA-DPA1, ENSG00000225463, ENSG00000204188, IP6K3, TAF11, ARMC12, ENSG00000232909, ENSG00000220734,
SLC26A8, ETV7, MIR4462, ENSG00000279942, DNAH8, ENSG00000236355, DAAM2, ENSG00000237947, ADCY10P1, AL031778.1, RNA5SP207, PGC, RPS2P29, MRPS18A, MYMX, ENSG00000237530, ENSG00000286417, ENPP4, AL035701.1, ADGRF4, TFAP2B, ENSG00000232702, LOC128092246, TINAG, ENSG00000220666,
ENSG00000218980, ENSG00000262651, SCAT8, ENSG00000220483, COL9A1, RNU6-411P, ENSG00000234025, ENSG00000243501, SDCBP2P1, OOEP-AS1, COX7A2, FILIP1, LOC124901509, RPL26P20, IRAK1BP1, ENSG00000279659, ENSG00000230852, ENSG00000287294, PKMP3, SNORD50B, SPACA1, AL136096.1, ENSG00000220908, PRDM13, RNU6-1106P,
RNU6-117P, LINC02532, MIR587, ENSG00000219700, METTL24, SLC22A16, TUBE1, FAM229B, SOCS5P5, LINC02541, ENSG00000287933, CALHM6, TRAPPC3L, CALHM5, RWDD1, ENSG00000289304, RSPH4A, ZUP1, VGLL2, ENSG00000287253, ENSG00000219784, PRELID1P1, MTCL3, ENSG00000255330, LAMA2,
ENSG00000280155, RBM11P1, TCF21, AL355881.1, ENSG00000290029, LINC03002, OLIG3, NHSL1, LOC102723690, FILNC1, ENSG00000276680, GRM1, AL138916.1, ENSG00000289851, ZC3H12D, ENSG00000285991, AL450344.3, ENSG00000218996, CCDC170, ESR1, ENSG00000226193, ENSG00000287092, ENSG00000289830, ENSG00000220347, MIR3918,
AL078604.4, SNORA29, PNLDC1, ENSG00000287656, LPAL2, PACRG-AS2, ENSG00000280991, RAMACL, AL121935.2, ENSG00000146521, AL009178.3, ENSG00000229921, DACT2, AL135910.1, AL354892.2, LINC00574, AL596442.4, AL596442.2, LOC101929756, AC093627.7, LOC116435278, PRKAR1B-AS2, ENSG00000224079, AC093734.1, ENSG00000205971,
ENSG00000288792, AC024028.1, SDK1-AS1, PAPOLB, OR10AH1P, AC092171.2, SNORA80D, ENSG00000155070, LOC124901860, SSBL5P, ENSG00000271253, LOC317727, LINC02889, AC006482.1, AC003986.2, FERD3L, AC003986.1, LINC01162, IL6-AS1, TOMM7, ENSG00000286703, AC005082.1, AC005082.2, HOXA2, ENSG00000278020,
AC004080.2, AC004080.1, EVX1, CREB5, ENSG00000288973, AC005154.4, AQP1, GHRHR, ENSG00000229358, AC008080.3, ENSG00000270889, AC083864.1, TRGV1, ENSG00000106540, AC004837.3, ENSG00000188185, LOC124901619, ENSG00000239556, AC023669.1, LOC730338, SRSF8CP, CDC14C, VWC2, ZPBP, ENSG00000287521,
IKZF1, DDC-AS1, ENSG00000228897, POM121L12, ENSG00000223559, LOC101928401, GUSBP12, MIR3147HG, MIR3147, ENSG00000280225, VN1R28P, SAPCD2P2, ENSG00000230796, ENSG00000237639, ENSG00000233918, SAPCD2P4, LINC02848, AC092634.4, ENSG00000213645, ENSG00000231264, ENSG00000224458, ENSG00000213644, ENSG00000213642, LOC441239, ENSG00000227113,
ENSG00000277544, ENSG00000275833, ENSG00000249319, ENSG00000179342, LOC105375344, GALNT17, NSUN5P2, LOC124901671, GTF2IP4, SPDYE10, AC099398.1, ELN-AS1, ENSG00000242073, ENSG00000290729, LOC100420647, ENSG00000233491, DDX43P3, RPL7P30, LINC03017, AC074183.1, ENSG00000280325, ABCB1, STEAP4, DPY19L2P4, FAM237B,
ENSG00000105793, ENSG00000280440, VPS50, CALCR, ENSG00000278388, GNG11, PON1, SEM1, ENSG00000231764, KPNA7, CYP3A5, LOC105375423, AC073842.1, MIR4658, GAL3ST4, PILRB, ENSG00000289690, ENSG00000289691, AC092849.2, SPACDR, ENSG00000184414, ENSG00000289886, MUC3A, ENSG00000288749, AC005086.2,
ENSG00000239486, AC073517.1, RNU6-1136P, ENSG00000235354, RELN, EFCAB10, LOC105375440, AC004917.1, LINC02577, ENSG00000226965, GPR85, LINC01392, ENSG00000243345, ENSG00000279086, ENSG00000275359, WNT2, CFTR, ANKRD7, KCND2, RPL18P4, FSCN3, AC018638.6, ENSG00000230626, MIR96, AC084864.1,
CPA5, CPA1, ENSG00000277269, LINC00513, LRGUK, ENSG00000273297, AKR1B10, AKR1B15, BPGM, AC083862.2, MIR6509, AC015987.1, DGKI, ENSG00000289438, CREB3L2-AS1, ATP6V0A4, RAB19, ENSG00000103200, TMEM178B, AC004918.4, TRBV6-6, TRBJ2-1, TRBJ2-2, TRBD2, ENSG00000290099,
KEL, CLCN1, EPHA1-AS1, ENSG00000176510, NOBOX, ENSG00000286171, AC073140.2, RNY1, GHET1, AC092666.1, ZNF775-AS1, AOC1, NOS3, ATG9B, AC010973.1, ASIC3, ASB10, MIR671, ENSG00000272661, ENSG00000241456, ENSG00000290095, ENSG00000204894, SEPTIN7P6, ENSG00000270405, DPP6,
LOC101929998, ENSG00000214106, ENSG00000289248, LOC105375587, LOC105375589, AC008060.2, AC009403.3, SHH, LOC389602, AC006372.2, ENSG00000280266, ENSG00000229435, LOC401442, MIR596, LOC105377779, ENSG00000254244, AC018398.1, ENSG00000284620, ENSG00000284728, ENSG00000284603, ENSG00000284606, ENSG00000253893, ENSG00000254367, SOX7-AS1, SLC35G5,
FAM86B2-DT, LOC729732, ENSG00000284613, MIR3926-1, MIR3926-2, ENSG00000253257, SGCZ, FGF20, ENSG00000277466, AP006248.6, FGL1, PSD3-AS1, ENSG00000250316, CSGALNACT1-AS1, PHYHIP, PIWIL2, ENSG00000254064, PEBP4-AS1, CHILL1, ENSG00000253483, NKX2-6, AC012574.1, ENSG00000253535, SCARA5, LOC107986935,
DUSP26, ENSG00000254111, AC084024.3, LINC03042, AC069120.1, ADAM32, ADAM3A, ENSG00000254067, ENSG00000289853, AC009630.3, ENSG00000289921, ENSG00000253135, ENSG00000253606, POTEA, ENSG00000254348, ENSG00000289275, ENSG00000253702, LOC101929268, AC022915.3, SNTG1, OPRK1, AC022034.4, LOC105375840, ENSG00000274310, SBF1P1,
RN7SL323P, PENK-AS1, AC013644.1, LINC01606, LOC286177, ENSG00000237810, LINC01414, MIR124-2HG, BHLHE22-AS1, AC084082.1, MCMDC2, PPP1R42, ENSG00000254332, LOC100288097, ENSG00000247570, ENSG00000253173, AC022893.1, ENSG00000254105, TMEM70, ENSG00000253341, LINC01111, LOC124900264, RN7SL308P, ENSG00000237264, ENSG00000253374,
RALYL, ENSG00000205176, ENSG00000253799, SLC26A7, AC010834.3, TMEM67, RPS2P33, SNORA72, ENSG00000245970, ENSG00000236583, COX6C, AC105328.1, RGS22, LOC124901990, RN7SL685P, SLEAR, AP001330.1, AP001208.1, GRHL2, GRHL2-DT, RPL5P24, ENSG00000285982, ENSG00000253454, ENSG00000243939, ENSG00000251003,
AC091010.1, KCNV1, AC027451.1, LINC01608, TNFRSF11B, TAF2, AP005717.2, LINC02855, AC135166.1, FER1L6-AS1, AC100871.2, ENSG00000253227, ENSG00000237586, TYW2, RN7SL329P, PCAT2, ENSG00000278324, LINC02912, MIR1208, ENSG00000254255, LOC124900268, ENSG00000253288, ENSG00000280326, AC011676.1, SLC45A4-AS1,
C8orf90, AC025839.1, ENSG00000232722, LOC101928087, SLURP1, MINCR, MAFA-AS1, AC067930.1, ENSG00000254812, CCDC166, AC234917.1, MIR6845, MIR661, MIR7112, MIR6848, ENSG00000271698, MIR1234, ENSG00000255182, ENSG00000255085, DDX11L5, ENSG00000231808, ENSG00000281769, KCNV2, AL137071.1, KLF4P1,
INSL4, PDCD1LG2, ENSG00000275130, AL353595.1, LURAP1L-AS1, ENSG00000289185, ENSG00000288876, ENSG00000237137, ENSG00000213362, HAUS6, ENSG00000235108, TUBB8P1, ENSG00000230097, AL589645.1, ENSG00000286782, ENSG00000287287, CA9, ENSG00000290538, AL450267.1, PAX5, IGFBPL1, LOC107984035, AL445584.2, FKBP4P6, RAB28P3,
CNTNAP3C, ENSG00000237451, ENSG00000234042, RNA5SP284, CR786580.1, ENSG00000172014, FOXD4L4, ENSG00000276386, LOC101927234, ANXA1, ENSG00000270954, PCA3, FOXB2, GNA14, NPAP1P6, ENSG00000267559, ENSG00000290551, AL161447.2, LINC02893, LINC02872, SPATA31E1, ENSG00000204429, LINC02843, SHC3, LINC01508,
ENSG00000229694, LOC105379829, PRSS47P, ALOX15P2, AL807757.2, AL161729.3, LOC158434, ENSG00000197214, GAS2L1P2, ENSG00000213612, ENSG00000159712, TRMO, AL499604.1, RPS2P35, ENSG00000234502, LINC03094, ENSG00000242111, RALGAPA1P1, C9orf152, RNU6-855P, RN7SL430P, ENSG00000227482, LOC101928797, LOC105376244, AL513122.2,
GSN-AS1, AL359636.1, LOC613206, ENSG00000236643, PPP6C, ENSG00000287782, AL161731.1, AL360268.1, ENSG00000234771, LCN2, TMSB4XP4, AL158151.2, UBE2V1P4, MIR6855, ENSG00000236658, CFAP77, AL445645.1, CEL, LINC02247, ENSG00000279929, ENSG00000279935, SOCS5P2, PAEP, LOC102723971, LCN9,
ENSG00000279813, LNCEGFL7OS, SNORA17A, ENSG00000281808, ENSG00000204003, LCN6, LCN8, ENSG00000273066, ENSG00000198454, AL807752.2, CIMIP2A, MIR7114, ENSG00000255585, CACNA1B-AS2, MT-ND2, MT-ND1, MT-TL1, MT-TI, MT-TQ, MT-TM, AL732314.4, ENSG00000225661, CSF2RA, GYG2, MXRA5,
CLCN4, ENSG00000291314, ARHGAP6, FRMPD4, TMSB4X, AL807740.1, YY2, PHEX, MAGEB18, ENSG00000233243, MAGEB2, NR0B1, ENSG00000235510, ENSG00000231069, ENSG00000290955, FTHL18P, ENSG00000234355, AL592164.2, LINC03053, ENSG00000289570, MPC1L, AC092473.2, AC092268.2, ENSG00000283737, ENSG00000237206,
AL023574.1, EFHC2, RGN, CFP, ENSG00000283743, CXXC1P1, FTSJ1, GLOD5, PCSK1N, ENSG00000280116, PAGE4, CCNB3, TSR2, TRO, MAGEH1, MIR4536-2, MIR4536-1, NBDY, LINC01278, ZC3H12B, ZC4H2, ENSG00000228158, ENSG00000230039, EDA2R, ENSG00000172186,
IGBP1, SLC7A3, NLGN3, GJB1, ENSG00000213018, INGX, NAP1L2, ENSG00000230665, NEXMIF, ENSG00000215105, COX7B, TENT5D, CHMP1B2P, HDX, UBE2DNL, ERVFC1, SRPX2, ENSG00000231643, ENSG00000237682, GPRASP3, ENSG00000223546, TCEAL9, TCEAL3, PLP1, RAB9B,
ZCCHC18, TEX13A, TBC1D8B, CLDN2, RBM41, MID2, COL4A5, KCNE5, ENSG00000289870, MIR3978, TRPC5, RTL4, LHFPL1, HTR2C, LINC01285, KIAA1210, STEEP1, RHOXF1P2, ENSG00000101883, NKAPP1, GRIA3, DCAF12L2, ENSG00000225046, ENSG00000223749, LINC02243,
Z96074.1, FGF13, FGF13-AS1, HAPSTR2, MAGEC3, MAGEC2, SLITRK4, AL500522.1, SLITRK2, MAGEA11, MAGEA8, ENSG00000230899, GPR50-AS1, NAB1P1, MAGEA1, PNMA6F, ZFP92, ENSG00000224963, BGN, TKTL1, TEX28, SNORA70, CTAG2, ENSG00000229237, ENSG00000288258,
RAB39B, ENSG00000237659, AC006157.1, ENSG00000232927, TBL1Y, ENSG00000270570, ENSG00000271309, ENSG00000271365, ENSG00000291032, DUX4L16, GYG2P1, ENSG00000114374, DDX3Y, TMSB4Y, ENSG00000290853, EIF1AY, TTTY10
